Gene list: LLPH
Species: Homo sapiens
Database: Enrichr library huMAP
Set type: proteins that physically interact with the named protein or belong to its complex
Resource: http://proteincomplexes.org/

Genes (39):
- RPL36A (ribosomal protein L36a)
- RPL26 (ribosomal protein L26)
- NOP53 (NOP53 ribosome biogenesis factor)
- HERC5 (HECT and RLD domain containing E3 ubiquitin protein ligase 5)
- GZF1 (GDNF inducible zinc finger protein 1)
- NSA2 (NSA2 ribosome biogenesis factor)
- ZC3HAV1 (zinc finger CCCH-type containing, antiviral 1)
- ZNF771 (zinc finger protein 771)
- UPF1 (UPF1 RNA helicase and ATPase)
- RRP9 (ribosomal RNA processing 9, U3 small nucleolar RNA binding protein)
- MPHOSPH10 (M-phase phosphoprotein 10)
- DDX27 (DEAD-box helicase 27)
- MRPS22 (mitochondrial ribosomal protein S22)
- RPL7L1 (ribosomal protein L7 like 1)
- RPS5 (ribosomal protein S5)
- FTSJ3 (FtsJ RNA 2'-O-methyltransferase 3)
- REXO4 (RNA exonuclease 4)
- STAU2 (staufen double-stranded RNA binding protein 2)
- TENT4B (terminal nucleotidyltransferase 4B)
- DDX24 (DEAD-box helicase 24)
- DDX21 (DExD-box helicase 21)
- GNL3 (G protein nucleolar 3)
- FYTTD1 (forty-two-three domain containing 1)
- PES1 (pescadillo ribosomal biogenesis factor 1)
- MYBBP1A (MYB binding protein 1a)
- CCDC137 (coiled-coil domain containing 137)
- MYEF2 (myelin expression factor 2)
- RBM28 (RNA binding motif protein 28)
- EBNA1BP2 (EBNA1 binding protein 2)
- DHX30 (DExH-box helicase 30)
- GTPBP4 (GTP binding protein 4)
- RPF2 (ribosome production factor 2 homolog)
- DKC1 (dyskerin pseudouridine synthase 1)
- ZCCHC3 (zinc finger CCHC-type containing 3)
- DDX56 (DEAD-box helicase 56)
- RRS1 (regulator of ribosome synthesis 1)
- LARP1 (La ribonucleoprotein 1, translational regulator)
- NOP16 (NOP16 nucleolar protein)
- IMP3 (IMP U3 small nucleolar ribonucleoprotein 3)
